vesicle tethering complex
Drosophila melanogaster, Gene Ontology annotations

Any protein complex that plays a role in vesicle tethering.

Identifier: GO:0099023
Parent terms: is a protein-containing complex
Child terms with annotated genes: exocyst (8); GARP complex (5); COG complex (8); TRAPP complex (13); HOPS complex (8); CORVET complex (6); Dsl1/NZR complex (2)
Aspect: cellular component
Evidence codes: IEA electronic annotation

Genes annotated directly (3):
- Vps8 (Vacuolar protein sorting 8): part of, IEA
- dor (deep orange): part of, IEA
- Vps16A (Vacuolar protein sorting 16A): part of, IEA

Further genes annotated to more specific terms (42):
Vps53 Rint1 Vps51 Cog7 car Zw10 Vps39 scat Trs31 Exo84 Sec3 Cog8 Vps52 Sec15 lt fws Trs20 Trs33 Trs23 Bet5 SIDL brun Bet3 Vps16B Cog3
Sec6 l(3)76BDm Vps33B Sec10 Exo70 CG9067 Cog6 Sec5 Cog2 gry Sec8 Vps50 Vps11 CG11396 Cog4 Cog1 CG4953
